microRNA set: GO0030433 er associated protein catabolic process
Species: Homo sapiens
Database: miEAA, miRWalk GO mature

microRNAs (68):
hsa-miR-30b-5p, hsa-miR-33a-5p, hsa-miR-26b-5p, hsa-miR-155-5p, hsa-miR-148a-3p, hsa-miR-19b-3p, hsa-miR-124-3p, hsa-miR-484, hsa-miR-181a-5p, hsa-miR-23a-3p, hsa-miR-185-5p, hsa-miR-15a-5p, hsa-miR-183-5p, hsa-miR-215-5p, hsa-miR-1-3p, hsa-miR-335-5p, hsa-miR-106b-5p, hsa-miR-100-5p, hsa-miR-1301-3p, hsa-miR-32-5p, hsa-miR-17-5p, hsa-miR-133a-3p, hsa-miR-128-3p, hsa-miR-125b-5p, hsa-miR-192-5p,
hsa-miR-744-5p, hsa-miR-93-5p, hsa-miR-30c-5p, hsa-miR-218-5p, hsa-miR-98-5p, hsa-miR-378a-3p, hsa-let-7a-5p, hsa-miR-326, hsa-miR-196a-5p, hsa-miR-320b, hsa-miR-10b-5p, hsa-miR-96-5p, hsa-miR-34a-5p, hsa-miR-10a-5p, hsa-miR-7-5p, hsa-miR-877-5p, hsa-miR-505-3p, hsa-miR-30a-5p, hsa-miR-423-5p, hsa-miR-92a-3p, hsa-miR-320a-3p, hsa-miR-125a-5p, hsa-miR-15b-5p, hsa-miR-361-5p, hsa-miR-16-5p,
hsa-miR-935, hsa-miR-24-3p, hsa-miR-324-5p, hsa-miR-130b-3p, hsa-miR-99a-5p, hsa-miR-223-3p, hsa-miR-204-5p, hsa-miR-93-3p, hsa-let-7b-5p, hsa-miR-324-3p, hsa-miR-615-3p, hsa-miR-296-3p, hsa-miR-222-3p, hsa-miR-361-3p, hsa-miR-21-5p, hsa-miR-221-3p, hsa-miR-186-5p, hsa-miR-1296-5p
